Disease: cardiofaciocutaneous syndrome
Species: Mus musculus
Database: Alliance of Genome Resources disease annotations
Description: A RASopathy characterized by unusually sparse, brittle, curly hair, macrocephaly, a prominent forehead and bi-temporal narrowing, intellectual disability, failure to thrive, congenital heart defects, short stature and skin abnormalities, and has material basis in mutation in the BRAF, MAP2K1, MAP2kK2 and KRAS genes.
Identifier: DOID:0060233
Synonyms: cardio-facial-cutaneous syndrome; cardio-facio-cutaneous syndrome; CFCS; CFC syndrome
Parent terms: is a monogenic disease; is a RASopathy; is a congenital heart disease; is a ectodermal dysplasia; is a Failure to Thrive; is a Facies
Child terms with annotated genes: cardiofaciocutaneous syndrome 1 (1); cardiofaciocutaneous syndrome 2 (1); cardiofaciocutaneous syndrome 3 (1); cardiofaciocutaneous syndrome 4 (1)
Evidence codes: IEA electronic annotation; TAS traceable author statement

Associated genes (3):
- Braf (B-Raf proto-oncogene, serine/threonine kinase): implicated, TAS (Braf<tm1Tumg>) PMID:26472072; TAS (Braf<tm1Bbd>) PMID:21383153; TAS (Braf<tm1Tumg>) PMID:25035421 | implicated via orthology, IEA based on BRAF (Hsa)
- Map2k1 (mitogen-activated protein kinase kinase 1): implicated, TAS (Map2k1<tm2.1Chrn>) PMID:29590634
- Kras (Kras proto-oncogene, GTPase): implicated via orthology, IEA based on KRAS (Hsa)

Further genes annotated to more specific terms (1):
Map2k2
